Organism: Homo sapiens
Source: Probes & Drugs

Targets (5):
- CCND1 (cyclin D1): biochemical pActivity 6.02
- CCNE1 (cyclin E1): biochemical pActivity 7.58
- CCNE2 (cyclin E2): biochemical pActivity 7.58
- CDK2 (cyclin dependent kinase 2): biochemical pActivity 7.58
- CDK4 (cyclin dependent kinase 4): biochemical pActivity 6.02

Compound: PD084111
